Organism: Homo sapiens
Source: DSigDB
Evidence: approved drug, PubChem bioassay activity

Targets (1):
- HMGCR (3-hydroxy-3-methylglutaryl-CoA reductase): IC50 8.5e-05 uM; IC50 0.01 uM

Compound: cerivastatin
